Organism: Homo sapiens
Source: Harmonizome dataset GO Biological Process Annotations 2015
Set type: biological process

Genes (11):
NME9, NME5, NME8, NME1, NME7, CAD, NME6, NME4, RP2, AK3, NME3

Gene list: utp metabolic process
The chemical reactions and pathways involving UTP, uridine (5'-)triphosphate. (Gene Ontology, GO_0046051)
Link: http://amigo.geneontology.org/amigo/term/GO:0046051
